Organism: Canis lupus familiaris
Source: Gene Ontology annotations
Aspect: biological process
Evidence codes: IEA electronic annotation; ISA sequence alignment

Genes annotated directly (1):
- KCNMA1 (potassium calcium-activated channel subfamily M alpha 1): involved in, IEA; ISA PMID:8973172

Genes annotated directly: involved in, IEA (15):
AHCYL1, CAV1, FGB, FGG, HOMER1, ITPKA, PDCD6, PEF1, PPP3CA, SLC25A12, THBS1, TNNT2, TRPV6, TTN, VPS54

Further genes annotated to more specific terms (47):
A0A8I3PNY6, IQGAP1, PKD2, RASA4B, ALOX5AP, CPNE2, NEUROD2, PRKAA1, KCNMB3, TRPM2, ADGRV1, PRKAA2, CPNE8, PLCG2, ECT2, RASAL1, SMPD1, CPNE3, CPNE9, CRHBP, GUCA1C, CPNE4, KCNH1, PPIF, LGMN,
ITPKC, MICU2, BRAF, RYR2, SCN5A, KCNMB1, CASR, KCNMB4, CPNE5, ACER1, CPNE7, MCOLN1, TJP1, CLIC4, WNT5A, MICU1, CHP2, KCNMB2, A0A8I3N543, MICU3, MEF2A, ITPKB

GO term: response to calcium ion
Any process that results in a change in state or activity of a cell or an organism (in terms of movement, secretion, enzyme production, gene expression, etc.) as a result of a calcium ion stimulus.
Identifier: GO:0051592
Synonyms: response to Ca2+ ion
Parent terms: is a response to metal ion
Child terms with annotated genes: detection of calcium ion (7); cellular response to calcium ion (41)
